# mannose-6-phosphate isomerase activity

Organism: Saccharomyces cerevisiae S288C
Source: Gene Ontology annotations
Aspect: molecular function
Evidence codes: IBA biological aspect of ancestor; IDA direct assay; IEA electronic annotation; RCA reviewed computational analysis

Catalysis of the reaction: D-mannose 6-phosphate = D-fructose 6-phosphate.

Genes annotated directly (1):
- PMI40 (mannose-6-phosphate isomerase PMI40): enables, IDA PMID:8011630; IEA; IBA; RCA (part of mannose metabolic process; occurs in cytosol; has input beta-D-fructofuranose 6-phosphate(2-); has output D-mannopyranose 6-phosphate); 1 more

Identifier: GO:0004476
Parent terms: is a intramolecular oxidoreductase activity, interconverting aldoses and ketoses
